Organism: Homo sapiens
Source: Harmonizome dataset GO Biological Process Annotations 2023
Set type: biological process
Association: gene-biological process associations from curated gene annotations
Measurement: association by literature curation

Genes (110):
STRC, TIMM10B, FERMT1, FGG, SORBS1, COL13A1, THY1, ADAMTS9, ITGB6, ITGA3, ITGAV, SRC, DDR1, PIP5K1A, ECM2, ITGAE, ITGB1, VTN, ARHGEF7, ADAM9, NPNT, CD96, ITGA7, TNN, BCAT2,
ZYX, PARVG, CD44, TAOK2, ITGAM, ITGB4, SGCE, ITGB8, ILK, TRIP6, BCR, RHOD, EMILIN1, FN1, ITGA5, VWA2, ITGB7, MADCAM1, EMP2, RAC1, PPFIA1, CD63, TMEM8B, FGB, CD34,
CTTN, ADAMTS13, ITGBL1, FERMT3, FGL1, ITGB2, L1CAM, MSLN, LYVE1, FBLN5, ITGA9, ACTN3, DYNLL1, ACTN2, TIAM1, ITGA1, ADAM15, ANGPTL3, WHAMM, NID2, ITGB3, HOXD3, FERMT2, TSC1, PPFIA2,
THSD1, SIGLEC1, ACTN1, ITGA4, VCAM1, MKLN1, FGA, STRCP1, ITGA2B, COL3A1, PKD1, OTOA, ITGA2, RCC2, TESK2, MSLNL, PTPRK, ADAMTS12, VCL, ITGA11, ITGAD, ITGAX, ITGA6, ITGB1BP1, CCL21,
THBS3, COL17A1, ITGA10, CDH11, ITGAL, ITGB5, HPSE, PEAK1, DEFB118, ITGA8

Set: cell-matrix adhesion
The binding of a cell to the extracellular matrix via adhesion molecules. (Gene Ontology, GO_0007160)
Link: http://amigo.geneontology.org/amigo/term/GO_0007160
